Organism: Drosophila melanogaster
Source: Gene Ontology annotations
Aspect: biological process
Evidence codes: IMP mutant phenotype

Genes annotated directly (3):
- cactin (cactin): involved in, IMP PMID:31917956
- CG8046 (uncharacterized protein): involved in, IMP PMID:28539433
- lncRNA:Vinr (VSR interacting RNA): involved in, IMP PMID:31917956

Further genes annotated to more specific terms (57):
- sphe (spheroide)
- imd (immune deficiency)
- lwr (lesswright)
- Herc4 (HECT and RLD domain containing E3 ubiquitin ligase 4)
- Pli (Pellino)
- grass (Gram-positive Specific Serine protease)
- psh (persephone)
- pnr (pannier)
- PGRP-SA (Peptidoglycan recognition protein SA)
- Sumo (Small ubiquitin like modifier)
- IKKbeta (I-kappaB kinase beta)
- MED25 (Mediator complex subunit 25)
- ush (u-shaped)
- Fadd (Fas-associated death domain)
- velo (veloren)
- wisp (wispy)
- CG4325 (uncharacterized protein)
- Tak1 (TGF-beta activated kinase 1)
- Gbp1 (Growth-blocking peptide 1)
- Tab2 (TAK1-associated binding protein 2)
- Dro (Drosocin)
- smog (smog)
- Dredd (Death related ced-3/Nedd2-like caspase)
- Gprk2 (G protein-coupled receptor kinase 2)
- SPE (Spatzle-Processing Enzyme)
- Doa (Darkener of apricot)
- PGRP-LC (Peptidoglycan recognition protein LC)
- Dif (Dorsal-related immunity factor)
- Uba2 (Ubiquitin-like activating enzyme 2)
- Myd88 (Myd88)
- Tl (Toll)
- pll (pelle)
- mop (myopic)
- DMAP1 (DNA methyltransferase 1 associated protein 1)
- cad (caudal)
- dl (dorsal)
- tub (tube)
- Tehao (tehao)
- Aos1 (Activator of SUMO 1)
- Ptip (PAX transcription activation domain interacting protein)
- spz5 (spatzle 5)
- key (kenny)
- Parp1 (Poly-(ADP-ribose) polymerase 1)
- ac (achaete)
- spz (spatzle)
- Sting (sting)
- Ntf-2 (Nuclear transport factor-2)
- dgrn (degringolade)
- vvl (ventral veins lacking)
- senju (senju)
- lola (longitudinals lacking)
- Diap2 (Death-associated inhibitor of apoptosis 2)
- Pitslre (pitslre)
- Rel (Relish)
- kay (kayak)
- Spt6 (Spt6)
- Toll-7 (Toll-7)

GO term: positive regulation of antimicrobial humoral response
Any process that activates or increases the frequency, rate, or extent of an antimicrobial humoral response.
Identifier: GO:0002760
Synonyms: up regulation of antimicrobial humoral response; up-regulation of antimicrobial humoral response; upregulation of antimicrobial humoral response
Parent terms: is a regulation of antimicrobial humoral response; is a positive regulation of response to biotic stimulus; is a positive regulation of humoral immune response; is a positive regulation of defense response; is a positive regulation of response to external stimulus
Regulates: positively regulates antimicrobial humoral response
Child terms with annotated genes: positive regulation of antimicrobial peptide production (57)
